Organism: Homo sapiens
Source: Enrichr library Rummagene kinases
Set type: gene sets mined from supplementary tables of open-access papers
Resource: https://rummagene.com/

Genes (56):
ADGRE2, ADGRE5, ARHGAP35, AXL, BCL11A, BICRA, C1D, CARM1, CC2D1A, DNAJC27, DUSP11, EFEMP1, FZR1, GRWD1, GTPBP3, ILF3, KCTD15, LDAH, LDLR, LSM14A, MRI1, MYADM, NACC1, NECTIN2, NFIC,
PLD3, PPM1G, PREPL, PRKD3, PTRHD1, PVR, PXDN, QPCTL, RAB8A, RTN4, SDC1, SERTAD2, SHFL, SHKBP1, SLC30A3, SLC5A6, STRN, SWSAP1, TOMM40, UBA2, UHRF1, ZFP36, ZFP36L2, ZNF274, ZNF444,
ZNF507, ZNF557, ZNF558, ZNF580, ZNF880, ZSWIM4

Gene set: PMC9013323-13577 2022 685 MOESM7 ESM.docx-15-CSNK1G2 CSNK1G2
Study: PMC9013323
